Organism: Homo sapiens
Source: Enrichr library Reactome 2022
Set type: genes taking part in a curated pathway
Resource: https://reactome.org/download-data

Genes (19):
PRKCQ USP17L2 NRAS ABHD17C ZDHHC9 ABHD17B PDE6D CALM1 CHURC1-FNTB ABHD17A RCE1 GOLGA7 BCL2L1 PRKG2 HRAS FNTA LYPLA1 ICMT ARL2

Gene set: RAS Processing R-HSA-9648002
